insulin-responsive compartment (GO:0032593)
Homo sapiens, miEAA, GO Annotations indirect mature

microRNAs (290):
hsa-miR-1307-3p hsa-miR-4258 hsa-miR-4455 hsa-miR-7110-5p hsa-miR-6771-3p hsa-miR-6842-5p hsa-miR-30c-5p hsa-miR-15a-5p hsa-miR-6756-3p hsa-let-7b-5p hsa-miR-4735-5p hsa-miR-526b-3p hsa-miR-633 hsa-miR-515-5p hsa-miR-495-3p hsa-miR-30a-5p hsa-miR-211-5p hsa-miR-204-5p hsa-miR-335-5p hsa-miR-646 hsa-miR-6516-5p hsa-miR-4478 hsa-miR-5590-3p hsa-miR-451b hsa-miR-5692a
hsa-miR-4739 hsa-miR-4685-3p hsa-miR-4707-3p hsa-miR-6514-3p hsa-miR-1470 hsa-miR-6773-3p hsa-miR-8055 hsa-miR-30b-5p hsa-miR-550a-5p hsa-miR-3652 hsa-miR-16-5p hsa-miR-141-5p hsa-miR-6734-3p hsa-miR-507 hsa-miR-5698 hsa-miR-371a-5p hsa-miR-6843-3p hsa-miR-106a-5p hsa-miR-3668 hsa-miR-450b-5p hsa-miR-548ac hsa-miR-623 hsa-miR-373-5p hsa-miR-3978 hsa-miR-5047
hsa-miR-5691 hsa-miR-519b-3p hsa-miR-519d-3p hsa-miR-766-5p hsa-miR-411-5p hsa-miR-5688 hsa-miR-1271-3p hsa-miR-1301-3p hsa-miR-3923 hsa-miR-4659b-5p hsa-miR-511-3p hsa-miR-519e-5p hsa-miR-548z hsa-miR-150-3p hsa-miR-548bb-3p hsa-miR-93-5p hsa-miR-196a-3p hsa-miR-145-5p hsa-miR-545-3p hsa-miR-214-5p hsa-miR-18a-3p hsa-miR-140-5p hsa-miR-574-5p hsa-miR-5088-3p hsa-miR-6771-5p
hsa-miR-3662 hsa-miR-20a-5p hsa-miR-5000-3p hsa-miR-1263 hsa-miR-4775 hsa-miR-548h-3p hsa-miR-15b-5p hsa-miR-6782-5p hsa-miR-3681-5p hsa-miR-6747-5p hsa-miR-504-3p hsa-miR-4524a-5p hsa-miR-503-5p hsa-miR-3148 hsa-miR-92b-3p hsa-miR-642a-5p hsa-miR-649 hsa-miR-891a-3p hsa-miR-3194-3p hsa-miR-3691-5p hsa-miR-4797-5p hsa-miR-3145-3p hsa-miR-490-3p hsa-miR-6130 hsa-miR-6787-3p
hsa-miR-6507-3p hsa-miR-548aq-3p hsa-miR-5590-5p hsa-miR-550b-2-5p hsa-miR-4781-3p hsa-miR-7-2-3p hsa-miR-8079 hsa-miR-3934-3p hsa-miR-5195-5p hsa-miR-375-3p hsa-miR-4638-5p hsa-miR-6884-3p hsa-miR-1236-3p hsa-miR-4659a-5p hsa-miR-5193 hsa-miR-3667-3p hsa-miR-519d-5p hsa-miR-4723-3p hsa-miR-6832-5p hsa-miR-5690 hsa-miR-3124-3p hsa-miR-4733-5p hsa-miR-7106-5p hsa-miR-150-5p hsa-miR-6811-3p
hsa-miR-3663-5p hsa-miR-5010-3p hsa-miR-616-5p hsa-miR-6124 hsa-miR-3121-5p hsa-miR-19a-3p hsa-miR-329-5p hsa-miR-6127 hsa-miR-3616-5p hsa-miR-6769b-3p hsa-miR-877-3p hsa-miR-595 hsa-miR-4436a hsa-miR-496 hsa-let-7a-5p hsa-miR-20b-5p hsa-miR-4703-3p hsa-miR-6767-3p hsa-miR-6077 hsa-miR-4769-5p hsa-miR-6849-5p hsa-miR-484 hsa-miR-3672 hsa-miR-6778-5p hsa-miR-6848-3p
hsa-miR-4648 hsa-miR-92a-3p hsa-miR-7977 hsa-miR-519a-3p hsa-miR-550a-3-5p hsa-miR-4756-5p hsa-miR-665 hsa-miR-3664-5p hsa-miR-6864-3p hsa-miR-215-3p hsa-miR-6867-5p hsa-miR-103a-3p hsa-miR-4510 hsa-miR-142-5p hsa-miR-5006-3p hsa-miR-93-3p hsa-miR-3183 hsa-miR-6855-5p hsa-miR-4776-3p hsa-miR-548d-3p hsa-miR-6749-3p hsa-miR-590-3p hsa-miR-500a-5p hsa-miR-548x-3p hsa-miR-4654
hsa-miR-670-3p hsa-miR-564 hsa-miR-3135b hsa-miR-4645-3p hsa-miR-92a-1-5p hsa-miR-1233-5p hsa-miR-302c-5p hsa-miR-1244 hsa-miR-6133 hsa-miR-372-5p hsa-miR-6879-3p hsa-miR-325 hsa-miR-17-5p hsa-miR-106b-5p hsa-miR-4667-3p hsa-miR-5197-3p hsa-miR-33a-3p hsa-miR-6515-3p hsa-miR-4469 hsa-miR-6752-5p hsa-miR-302f hsa-miR-129-5p hsa-miR-6129 hsa-miR-1286 hsa-miR-5693
hsa-miR-6838-5p hsa-miR-6890-5p hsa-miR-6746-5p hsa-miR-6868-3p hsa-miR-599 hsa-miR-299-5p hsa-miR-6873-5p hsa-miR-4446-5p hsa-miR-7156-3p hsa-miR-6892-3p hsa-miR-195-5p hsa-miR-6890-3p hsa-miR-4524b-5p hsa-miR-193b-5p hsa-miR-1227-3p hsa-miR-6794-3p hsa-miR-4755-5p hsa-miR-30d-5p hsa-miR-573 hsa-miR-4691-5p hsa-miR-30e-5p hsa-miR-6805-3p hsa-miR-1304-3p hsa-miR-122-5p hsa-miR-193b-3p
hsa-miR-143-5p hsa-miR-32-5p hsa-miR-424-5p hsa-miR-223-3p hsa-miR-1321 hsa-miR-7-1-3p hsa-miR-2113 hsa-miR-3929 hsa-miR-223-5p hsa-miR-557 hsa-miR-548ae-3p hsa-miR-6499-3p hsa-miR-4430 hsa-miR-2276-5p hsa-miR-5189-3p hsa-miR-2681-5p hsa-miR-107 hsa-miR-519c-3p hsa-miR-148a-3p hsa-miR-3149 hsa-miR-6884-5p hsa-miR-4520-3p hsa-miR-7151-3p hsa-miR-548aj-3p hsa-miR-4287
hsa-miR-4714-3p hsa-miR-5695 hsa-miR-6880-5p hsa-miR-432-3p hsa-miR-6832-3p hsa-miR-497-5p hsa-miR-6131 hsa-miR-371b-5p hsa-miR-6789-3p hsa-miR-6792-3p hsa-miR-1238-3p hsa-miR-6716-5p hsa-let-7c-5p hsa-miR-1303 hsa-miR-3170 hsa-miR-548ah-3p hsa-miR-4284 hsa-miR-5582-3p hsa-miR-6741-3p hsa-miR-3680-3p hsa-miR-548as-3p hsa-miR-3685 hsa-miR-4438 hsa-miR-759 hsa-miR-6513-3p
hsa-miR-567 hsa-miR-144-3p hsa-miR-7849-3p hsa-miR-548am-3p hsa-miR-4639-3p hsa-miR-3650 hsa-miR-1245a hsa-miR-548j-3p hsa-miR-4709-3p hsa-miR-297 hsa-miR-660-3p hsa-miR-155-3p hsa-miR-4795-5p hsa-miR-485-5p hsa-miR-7852-3p
